# NR3C2 (nuclear receptor subfamily 3 group C member 2)

Organism: Homo sapiens
Source: ChEA3 tissue library, prostate
Content: genes co-expressed with the factor in samples of this tissue

Co-expressed genes (300):
RAB33B, NR1D2, ZNF654, TRAK2, CPEB4, TBC1D9, ARB2A, CAPN7, RRAGD, PRMT9, SENP7, AC026348.1, ETFDH, MAGI1, ZFYVE16, TRAPPC11, EPM2AIP1, STX17, ZNF148, PAIP2B, RAPGEF6, JMY, SETP21, METTL14, BBS9,
ZNF782, RGPD3, MCCC1, LNX1, EIF4E3, FNIP1, SLC49A4, MIER3, UBR3, GRID2, SPICE1, ZNF736, PHF3, MAP3K1, LRBA, ZNF433, TRIM36, NDUFS1, ATP6V1A, RANBP3L, WDR7, PREPL, OACYLP, AVL9, GHRHR,
PGGT1B, BLTP3B, WDR5B, PIK3R1, PJA2, NSUN3, TMEM170B, ZNF12, AASS, CNST, RRM2B, ZNF717, RBM12B, FAM13B, SECISBP2L, KLHL24, WDFY3, FHIP1A, SP3, ARHGAP28, ZNF254, HIBCH, TRAPPC9, MED23, RP11-546M4.1,
IL17RD, RELCH, RNF180, HBP1, MFSD6, RAPGEF2, ZNF680, H3C6, SNX13, MSL2, IMMP2L, RNF138P1, RYBP, ATXN7L1, IGIP, KANSL1L, ZNF441, CREBRF, CIPC, CDC40, GOT2P1, CLCN3, POLK, NEK4, ZNF721,
TRIM23, AUH, KCTD18, NAP1L2, ADGRV1, FEM1C, PCCA, SUCLG2, ARFGEF1, PTCD2, ZNF808, ZNF776, CRYBG3, GRAMD1C, SIRT5, SERINC1, ZNF253, CNOT4, AFF4, CARF, RANBP2, MMAA, KLHL9, RANBP17, BLTP1,
ARRDC3, FCHO2, ZNF322, XRN1, SCAF8, EXOC4, SAR1B, RP11-255H23.2, SNRK, ARFIP1, USP47, TULP1, PCM1, ZNF510, HCFC2, MAP3K13, ZNF134, USP15, ZNF638, CEP70, GPATCH2, ZNF260, NBAS, ZFP62, DENND11,
KIDINS220, FYTTD1, USP46, HDHD2, PPM1B, ZNF394, HSD17B4, ZNF197, TTC21B, MMP16, TAPT1, RNF144A, ZNF17, ARID2, TRPS1, RPGRIP1L, ZNF141, APPL1, EXPH5, MAP2, VPS8, USF3, ZNF138, APPL2, STK3,
SPG11, MOB1B, ZNF852, PCBD2, UBR5, ALDH6A1, PGAP1, ANKRA2, PANK3, DUSP16, RLIM, TOX3, ZNF606, CYFIP2, ZNF91, TMF1, UBXN7, TMEM47, ATP8A2P1, RABL3, ZNF737, RALGPS2, CPS1, AMOT, ANKRD30A,
TRPM7, TNKS, SHOC2, TCAIM, PCDHB18P, GTPBP10, LHX9, CPNE3, RCHY1, TET2, DDO, ZNF81, NCOA1, NLGN1, REST, CSRNP3, GUSBP1, AFF3, ADD3, WDR19, FZD3, ELAPOR2, ZNF407, VGLL4, JAK2,
ZNF28, TBPL1, EPHA6, USP37, SNX4, PLEKHM3, DRC9, ALDH5A1, MAFB, CCDC110, GAB1, TFF2, NKIRAS1, CREBL2, DENND6A, FYB2, UBN2, ZNF160, RGPD8, RBSN, CCSER1, TBX3, CENPC, MYRIP, RFESD,
CLEC7A, DOCK3, CEP97, LRGUK, STAU2, IFT88, ZNF451, ZNF595, ZNF518B, ZNF610, MMUT, DCP2, RABGAP1, KIAA0232, PRLR, PATJ, FRYL, PSMD6, BIRC6, RNF14, DDAH1, SCARB2, ATP7A, KCNAB1, KAT6A,
PHLPP1, ZNF627, RAB21, RGS22, BCL6, LATS1, DCST2, SELENOP, FAM234B, SYNRG, RPS3A, RORB, TSPYL1, GS1-124K5.12, CDH12, CCSAP, ZSCAN23, CYP4V2, SEMA6A, SP4, FTHL17, CFAP91, VPS13B, VPS13C, AKAP9
